abnormal adipose tissue physiology
Mus musculus (genes given as human orthologs), Harmonizome dataset MPO Gene-Phenotype Associations

any functional anomaly of the connective tissue composed of fat cells enmeshed in areolar tissue (Mammalian Phenotype Ontology, MP_0005666)

Link: http://www.informatics.jax.org/searches/Phat.cgi?id=MP:0005666
Set type: phenotype
Association: gene-phenotype associations from phenotyping studies of knockout mice
Measurement: association by various assays depending on phenotype

Genes (64):
ACADVL, ACOT11, AKT2, ANGPTL4, ANXA1, AQP7, ARHGAP5, AZGP1, BBS12, BGLAP, C5AR2, CAV1, CCDC7, CEBPA, CEBPB, COL5A3, CRHR2, CRTC3, DBI, E2F1, EIF4EBP1, ESRRA, FABP3, FABP5, FFAR3,
FOXO1, G0S2, GATM, INS, ITPRID2, KDM3A, KHDRBS1, LEPR, LGALS12, LIPE, LPIN1, MARK2, MARK3, NCOR2, NPY1R, NR2C2, OMA1, PCK1, PIK3R1, PLIN1, PLIN2, PPARG, PRKCA, PRKCI, PRKCQ,
PRKG1, PTGS2, SAT1, SESN2, SLC2A4, SORBS1, STEAP4, STRA6, TBC1D4, TLR2, TLR5, TNKS2, TP53, TRIP10
